Coffin-Lowry syndrome
Rattus norvegicus, Rat Genome Database disease ontology annotations

A syndrome that is characterized by skeletal malformations, growth retardation, hearing deficit, paroxysmal movement disorders, and cognitive impairment in affected males and some carrier females, and has material basis in mutation in the RSK2 gene on chromosome Xp22.

Identifier: DOID:3783
Synonyms: CLS; Coffin syndrome; mental retardation with osteocartilaginous abnormalities
Parent terms: is a X-linked dominant disease; is a syndrome; is a X-Linked Intellectual Developmental Disorders
Evidence codes: ISO sequence orthology; ISS sequence or structural similarity

Genes annotated directly (1):
- Rps6ka3 (ribosomal protein S6 kinase A3): ISO from OMIM; ISO from ClinVar PMID:10094187; ISO from CTD PMID:21488662; 1 more
